Structure: ABalppaapa
Species: Caenorhabditis elegans
Database: WormBase anatomy annotations
Description: embryonic cell
Identifier: WBbt:0005916
Parent terms: is a apoptotic cell; is a embryonic cell

Genes expressed here (3):
- egl-18 (Putative transcription factor egl-18): WBPaper00004833
- elt-6 (Transcription factor elt-6): WBPaper00004833
- hcp-3 (Histone H3-like centromeric protein hcp-3): uncertain, WBPaper00005281
